Gene set: JHH4 LIVER
Species: Homo sapiens
Database: Enrichr library Cancer Cell Line Encyclopedia
Set type: genes highly expressed in a cancer cell line relative to other lines
Resource: https://portals.broadinstitute.org/ccle/home

Genes (117):
ADAP2, ADGRL4, ADORA1, AMT, ANKIB1, APCS, ARL4D, BAAT, BICC1, BMP5, CACNA2D3, CARD18, CCDC152, CCDC198, CDH18, CFAP69, CHST9, CLDN2, CLEC2L, CNBD1, COL11A1, CSMD3, CYP27A1, CYP3A5, DCAF4L2,
EDNRA, EFHB, FAM227B, FGF5, FOXS1, FPR2, FSTL5, GAGE1, HAVCR2, HBE1, HNF1B, HOGA1, IGFBP1, JCAD, KCNJ15, KCTD4, KRT20, KRT222, KRTAP1-1, LINC00317, LINC00470, LOC100505562, LOC100505592, LOC100506247, LOC100506480,
LOC100506498, LOC100506684, LOC100507009, LOC100507487, LOC100628307, LOC100652911, LOC255130, LOC339975, LOC388630, LOC440028, LOC442028, LOC90499, LRRC46, LRRN4, LVRN, MACROD2, MMP7, MYH16, MYRIP, NAA11, NHS, NKAIN4, NR1H4, OFCC1, OR51B4,
OR51B5, OTUB2, PALMD, PCDH10, PDCL2, PF4V1, PHLDB1, PIH1D2, PPP4R3C, PRDM8, PXDNL, RAB42, RASSF9, RBM48, RGS5, RIMS1, RNF175, RXFP1, SLC14A1, SLC22A3, SLC38A4, SLCO4C1, SLCO6A1, SLITRK1, SLN,
SPHKAP, SSX1, SSX3, SSX5, SULT1C2, SULT1C4, SYT13, TEKT2, TINAG, TM4SF18, TM4SF4, TMPRSS15, UCN2, UGT1A8, UGT2A3, VCAM1, ZNF385D
